# mantle zone of r9Lim

Organism: Mus musculus (genes given as human orthologs)
Source: Harmonizome dataset Allen Brain Atlas Adult Mouse Brain Tissue Gene Expression Profiles
Set type: tissue
Association: gene-tissue associations by differential expression of gene across tissues
Measurement: gene expression by in situ hybridization

High expression (382):
CPLANE2, CD46, PAQR3, UNC93A, SMIM20, SLC6A16, TFRC, DYNLT2B, CBY2, SIT1, NKIRAS2, RARRES1, ASB6, ZNF511, PUS7, PKD1L3, PIGT, HMGCLL1, XKR9, VPS41, SCARB1, RGSL1, ZNF24, E4F1, ARHGAP35,
HARS1, RNF168, MIMS1, SLC5A6, PCDHB2, SMARCA2, ATP9B, SZT2, TAS1R3, MSH2, LCN10, DCAF15, AAAS, COPS3, USP51, DENR, CDKN2D, LOC101928991, PYGO2, GFUS, CRLF2, OR11A1, AANAT, MPP1, IL15RA,
CYB561A3, CHRNA10, P2RX3, TMPRSS5, KARS1, HOXC6, NFE2L2, NOD2, ATIC, MRPL19, EIF3D, TLR5, ATF4, TAT, FGF20, SDR16C5, RBIS, YWHAH, CDKL4, TMEM230, CCDC68, LY75, KLRG2, A4GALT, DRC7,
CYP26B1, AQP9, EIF4ENIF1, PIGZ, NDUFB10, BCL7B, F11, METTL24, CAPN1, PDLIM2, TM2D1, ITGAX, STPG3, SLC4A8, ZNF502, CLINT1, MTOR, ZNF420, HIKESHI, MYB, LIG1, CYBC1, SRPRB, LSM1, SACK1E,
MRPL10, ZNF559-ZNF177, IL17F, TVP23A, ING1, SLC2A6, SERPINA3, SLC22A15, RANBP17, BRAT1, SIGLEC9, PRKDC, GLT1D1, HOXB5, IRF9, MYH13, ABHD12, WDR81, KLC2, ADCY10, MRPL39, SLC11A2, UROS, CAPN5, RRP12,
CD22, NARS1, ADAMDEC1, SH2D4A, PAM16, KCNJ14, DOP1B, ATP6V0B, AZIN2, CLUH, PIGX, SNAP91, SLC5A1, TPRKB, DDIT4, GMFB, ECSCR, MFSD6, PHKG1, FAM169A, ARL6IP6, SNURF, C1orf53, EIF1B, PCSK7,
DOK4, TAAR9, GPX5, RGS6, GPER1, BBS7, COQ3, WNT1, LEPROTL1, TRAPPC2L, TBC1D5, CPT1A, ZNF707, LCMT2, ANO4, MOS, INA, MRAP2, CLU, CPN2, ARMCX5, HSPB1, NAA10, FOXI1, LOC100132146,
TRMT10A, TMEM43, VTA1, DENND2C, KLHL24, TFAP2A, EIF5, ANGPTL6, AAMDC, ST3GAL3, STXBP1, ZMPSTE24, RAB32, NRF1, LMX1A, ZNF654, ERAS, FBXO27, SIAH2, ANGPTL2, GPR157, SYNRG, POGLUT1, RAB7B, RHOV,
WFIKKN1, STAT2, LMLN, TAF1B, OCIAD1, PLCD1, SLC35A5, OOSP2, MC4R, PSMC6, E2F6, JAG2, ZNF519, STIL, SETBP1, RIN2, HS1BP3, OARD1, OLFM4, PINX1, IL21R, KDM5D, NOD1, CAMKMT, SEMA4A,
SFR1, CXCL3, TBX15, CCDC102A, MRPS6, CDCA4, MIDEAS, FASN, KBTBD3, ILRUN, FAM168B, RARA, ITGB1, IKBKG, CNR2, HMGA1, USP5, DCUN1D4, IL12RB1, FAM217A, SLC12A8, ATP5IF1, CISD3, SH3TC1, CIDEC,
CNDP2, LVRN, BBC3, ALDH1A2, BRICD5, PFKFB3, EIF3A, UPF3A, OSTC, WNT2B, ETV3, UBXN11, AMN, TXN, GNE, MRPL51, CMAS, KCNA7, URB2, OLIG3, WDR89, GALNT12, WNT10B, HOXA2, PROS1,
B4GALNT3, ATG14, CERS3, EIF4B, SLC18A3, CCDC185, DIPK1A, IL21, MYC, IL23A, TIPRL, NAT10, DNMT3A, MAT1A, BCL2L12, ST3GAL1, TTC9, LGALS1, PPM1K, LYSMD1, LRRIQ4, MMRN2, CIB4, PBRM1, SMIM23,
GDI2, DPP9, EMC6, SYNC, LSP1, GSC, ADAM9, GARIN2, GPR108, MS4A6A, FUNDC1, TRIM2, FRMD5, LRRC14, ATMIN, STIP1, CDC42BPB, NAALADL1, ADAMTS3, TMEM231, H3C8, LRRC34, KRT73, RHOF, C3,
RNF208, METTL14, MMP27, VSX2, TGM4, DFFA, COMMD9, NFX1, PLK1, GUCY2D, PPP2R1A, CDC50A, ASB11, LRP3, ELAC2, TMT1A, MRPL20, NT5DC1, TCEANC2, SPIN4, SEC24C, VRTN, CA8, WASHC1, VARS2,
TXLNG, MPZ, PPP2R2B, SLC15A5, NFAM1, GAS1, ZYX, APP, CMTM2, TAF13, USP31, EFCAB7, AGPS, RPS28, YIF1A, NLRP3, NR1H2, PEX14, ADGRF1, PLK3, TAPBP, TSEN54, RPL13A, PGP, TXNRD3,
MLXIPL, CDKN2AIP, RGS19, SCFD1, GADD45GIP1, RSAD2, EHD4

Low expression (410):
NOX4, CHAC2, DDB2, RIC1, PTPDC1, LECT2, RIN1, ZC3H10, MTARC1, NIPAL2, IL1RAP, ACAD10, CD53, TDRD5, EPB41L2, RCN3, MAST3, MAF1, JPH2, SULF2, C10orf53, LRRC38, TMEM245, NOL4L, NME7,
ECT2, NAGPA, TMEM164, STAT6, LNX2, SOX18, MESP1, ZNF717, GAMT, WDR83, NADSYN1, MEGF6, CPXM2, ANKRD23, SAXO5, EDN2, TRIM55, CTSC, UNC79, MACROH2A1, KDM3A, CHD3, SULT1C2, RNASE1, COMMD3,
SERPINA1, MAPK4, COCH, COQ8A, EFCAB5, AGXT, RTL6, TYROBP, LOC101928761, CBX7, CDC23, MAK16, APIP, EXT2, CLDN19, UGT2A2, OR4D6, KLF15, OR5J2, SACK1C, MLYCD, OR4B1, ARHGEF5, ELAPOR1, CILK1,
CDK17, SLC23A1, LOC100129520, RSPH14, ARFGAP3, DGKZ, KMT5B, INHA, DNAJC4, METTL8, DERL2, LRRC3B, MAU2, CCNJ, SYBU, H2BC17, PTPRN2, ITGBL1, ATAD1, RMI1, EMSY, KLHL28, CNOT6L, GABRA1, ZNF644,
CD300E, PDCD1, MMADHC, RAD9B, SLC25A42, FAM180A, CDCA3, TOGARAM2, CREG1, CTSA, API5, EGFL7, RNFT1, SDHC, RGS7BP, CETN1, RPL22, SETX, SERPINB4, ZFPM2, WDR26, BBS9, PEX7, TMEM119, KIF16B,
TNNT1, TCEANC, SPATA2, PMM2, CHRAC1, CEMIP, NDEL1, OR52B2, SNAI1, SYS1, SPATS2, PRKRIP1, PKM, RNF141, RSBN1, VCF1, TSNAX, ARID4A, PPP6R1, CFB, THBS2, DCAF13, PLPP5, TSPYL1, PCDHGB3,
LPL, LRP1, ARIH2, AGBL3, ATF7IP, DOLPP1, ZNF250, MAN1A2, DHRS7B, UBE2H, FKBP1A, ZCCHC9, TBC1D20, TBL1XR1, PRSS33, P4HA1, MFGE8, ECHDC2, MFNG, EPCAM, SPCS1, NPEPPS, WFIKKN2, TRIM6, CYBB,
FLAD1, MTMR10, TCP11L2, AHR, SYTL4, VMAC, ATP6V0D1, UBP1, LYSMD4, SELENOW, TEX13A, CCDC125, MIS12, BCL7A, PCDHA7, NUDC, RBPMS, A3GALT2, NHLH2, FAM20B, ATF7IP2, ZFP28, PLCL2, COMMD7, PCED1B,
AP3M2, STXBP2, DDX41, SRPX2, EEF1G, KCTD11, C5orf46, HNRNPLL, ALG8, CYP7B1, RMDN2, SETD4, C7, PPIL4, SMARCD1, LPO, UHRF1, TEX38, CDCA5, GIMAP6, TMEM82, B3GAT1, CALHM2, ENOX1, NUCKS1,
RIPK2, R3HDM2, PANK1, POMGNT1, TRPT1, TRAM1, ARAF, KRT5, MDFI, MTFR1L, ZNF397, DVL1, LACTB2, TAFA3, REC114, TEX12, FAM220A, NDUFS4, POLB, MMP20, ARHGEF6, RNF135, CDPF1, WHR1, SNRNP70,
TBC1D32, TTC8, EHHADH, TACC3, GCA, TTC23L, GJB4, EBP, INPP1, CXCL12, LOXL3, LIPK, ALDH3A2, ARMCX3, SLC30A8, ACKR5, NR4A3, SYDE2, MND1, IDO2, RNASE12, SUCO, TRIM17, GNL2, ERCC6L2,
OXCT1, FBLIM1, NUPR1, CCAR2, FAM234B, F3, SETD3, SENP2, MRPS16, MRPS17, FOXH1, SYT5, DAZAP2, FNDC8, CTC1, NINL, CLP1, APBA3, SPMAP1, EFHB, PPP4R4, SLC30A1, FCGR2B, FAM110C, RHOT2,
EBI3, CNOT10, ADIPOQ, APOH, THBD, RLN1, CTSF, DR1, IFT38, SLC1A5, SACK1G, WDR48, REL, KCNJ9, ESAM, ABHD16B, SLC25A23, PTK2, USP4, MIMS2, FUCA1, SLC16A13, C11orf96, IL20RB, KDM5B,
SNX24, NAB1, FLCN, TFCP2L1, VPS37D, GLMN, KCTD12, RRP7A, NOP2, CKAP5, CA13, IGFBP4, OSBPL2, HAUS5, ZFAND6, TEX56P, ZNF267, ZNF334, TOLLIP, ABHD13, ALAS1, RNF24, ARG2, VPS52, GAPVD1,
AADAT, PTBP1, CHAF1A, PTPN6, CABIN1, ST18, SPEF1, MADD, GAST, MPPED2, SLC66A2, CDC42SE1, SMAD3, KCNIP3, ERRFI1, ABCA13, WASHC3, PPAT, IFITM3, MCMDC2, MTIF2, HACL2, PDX1, SCARF1, SSTR4,
EXOSC10, EGFR, TRAPPC14, C1QTNF7, DERL1, XRCC4, SIKE1, EPHA1, TMED7, GBP4, NREP, ACAD8, OSBPL11, HNRNPK, ALG3, DLX4, EPS8L2, POFUT3, CDK5R2, CPOX, PPRC1, SBDS, SLC16A12, MXD4, NUDT16L1,
ITGB8, TRIP11, WNT3A, AGR3, METTL25B, DNAI1, PDE4DIP, TEX9, BCDIN3D, MCRIP1
